Gene set: neuron development variant WBPhenotype:0000816
Species: Caenorhabditis elegans
Database: WormEnrichr library RNAi Phenotypes WormBase 2018
Set type: genes associated with a phenotype

Genes (9):
apr-1, bar-1, hlh-14, hlh-2, lit-1, mab-5, pop-1, ten-1, wrm-1
